Organism: Caenorhabditis elegans
Source: WormEnrichr library GO Biological Process AutoRIF Predicted zscore
Set type: genes predicted for the term from their co-expression with genes already linked to it

Genes (200):
dpy-28, athp-1, csk-1, mel-11, hrpr-1, C50F2.2, supr-1, sas-1, R10E4.11, scc-3, atm-1, let-502, top-2, pie-1, trr-1, spat-1, fsn-1, tam-1, hrpf-2, tag-266, zen-4, vab-1, npp-6, gsox-1, cyb-2.1,
swsn-7, jhdm-1, ZC53.1, daf-18, sup-17, ulp-2, ubc-9, swsn-1, npp-10, pph-4.2, lin-54, unc-40, swsn-4, mre-11, T20F5.6, hcp-6, klp-18, arid-1, pola-1, spk-1, F54D10.5, emb-5, ced-4, mcd-1, spt-5,
ing-3, pole-1, ztf-8, ccr-4, lat-1, orc-4, ced-9, smc-3, npp-7, jmjd-2, rif-1.1, kin-4, mtm-3, sur-6, let-711, F59E12.9, htz-1, cdl-1, pqn-59, mip-2, nyn-2, hrpk-2, hcp-1, lin-36, C09H10.5,
tbp-1, pqe-1, F31B9.3, xpo-1, cash-1, tres-1, apr-1, pcmd-1, F48A11.4, xpo-2, Y4C6B.1, sinh-1, him-1, M01E5.3, D2030.8, npp-8, pqn-51, mei-1, tim-1, sao-1, pbrm-1, meg-2, npp-14, hrpu-1, ssl-1,
fath-1, bltp-2, grp-1, ccep-97, set-16, pos-1, M01E5.4, bath-41, npp-18, gei-6, mrg-1, mes-4, attf-3, cyk-4, R05H10.3, rbm-22, apc-17, dog-1, rict-1, ppm-1.D, mel-28, gln-6, let-99, pis-1, cip-2A,
asd-1, smc-6, unc-71, scc-1, plk-1, air-1, sgo-1, smc-4, cks-1, fcd-2, taf-2, src-1, cyb-3, sur-2, F23D12.2, isw-1, icp-1, zyg-9, nrd-1, rga-3, ced-2, citk-2, par-3, gld-3, K05C4.7,
cfp-1, rbr-2, sam-4, ubr-5, efl-1, mbk-2, zyg-11, wnk-1, npp-3, C49F5.6, B0511.12, cbp-1, lin-65, dscc-1, ccz-1, sftb-1, unc-59, maco-1, citk-1, hrpa-1, W04A8.6, rpn-7, wee-1.3, pig-1, evl-18,
mom-5, lex-1, gls-1, mex-5, rad-51, hat-1, ani-1, ama-1, snrp-200, C50B6.3, capg-1, prom-1, Y75D11A.3, trcs-2, unc-101, let-526, rig-4, cdc-5L, act-2, phf-10, sam-10, B0205.1, let-418, C32D5.10, mes-3

Gene set: cortical cytoskeleton organization (GO:0030865)
